adult hermaphrodite Ce
Caenorhabditis elegans, WormBase development annotations

The stage after an hermaphrodite animal is fully-developed and reaches maturity.

Identifier: WBls:0000057
Parent terms: is a adult Ce
Child terms with annotated genes: newly molted young adult hermaphrodite Ce (29); 1-day post-L4 adult hermaphrodite Ce (5); 2-days post-L4 adult hermaphrodite Ce (1); 3-days post-L4 adult hermaphrodite Ce (3); 4-days post-L4 adult hermaphrodite Ce (1); 5-days post-L4 adult hermaphrodite Ce (2); 4-7 days post-L4 adult hermaphrodite Ce (4); 7-10 days post-L4 adult hermaphrodite Ce (4); 11-15 days post-L4 adult hermaphrodite Ce (2); 16-18 days post-L4 adult hermaphrodite Ce (2); 6-days post-L4 adult hermaphrodite Ce (1); 7-days post-L4 adult hermaphrodite Ce (1); 8-days post-L4 adult hermaphrodite Ce (1); 10-days post-L4 adult hermaphrodite Ce (1); 12-days post-L4 adult hermaphrodite Ce (1)

Genes expressed at this stage (54):
- acn-1 (Inactive angiotensin-converting enzyme-related protein): WBPaper00006295
- aph-2 (Nicastrin): WBPaper00004188
- bli-5 (Kunitz-type protein bli-5): WBPaper00027125
- cdc-25.1 (M-phase inducer phosphatase cdc-25.1): WBPaper00005131
- ceh-18 (Homeobox protein ceh-18;POU domain protein): WBPaper00002021
- cgh-1 (ATP-dependent RNA helicase cgh-1): WBPaper00004905
- chk-1 (Serine/threonine-protein kinase chk-1): WBPaper00024874
- col-19 (Cuticle collagen 19): WBPaper00005747
- daz-1 (DAZ protein 1): WBPaper00004290
- dop-2 (Dopamine receptor 2): WBPaper00006180
- ets-4 (Transcription factor ets-4): WBPaper00004512
- F41C3.2 (MFS domain-containing protein): WBPaper00005281
- far-2 (Fatty-acid and retinol-binding protein 2): WBPaper00001469; WBPaper00005754
- far-7 (Fatty Acid/Retinol binding protein): WBPaper00005754; WBPaper00035306
- fem-3 (Sex-determination protein fem-3): WBPaper00001053; WBPaper00026926
- gld-1 (Female germline-specific tumor suppressor gld-1): WBPaper00002610
- gld-3 (Defective in germ line development protein 3): WBPaper00005566
- hmit-1.1 (Proton myo-inositol cotransporter hmit-1.1): WBPaper00038529
- hmit-1.2 (Proton myo-inositol cotransporter hmit-1.2): WBPaper00038529
- hmit-1.3 (Proton myo-inositol cotransporter hmit-1.3): WBPaper00038529
- hsp-90 (Heat shock protein 90): WBPaper00006057; WBPaper00033089
- ife-1 (Eukaryotic translation initiation factor 4E-1;eIF-4F 25 kDa subunit): WBPaper00004940
- lag-2 (Protein lag-2): WBPaper00002299
- let-767 (Very-long-chain 3-oxooacyl-coA reductase let-767): WBPaper00006204
- lin-26 (Transcription factor lin-26): WBPaper00002551
- lip-1 (Dual specificity protein phosphatase lip-1): WBPaper00005425
- lsm-6 (U6 snRNA-associated Sm-like protein LSm6): WBPaper00006281
- mes-3 (Polycomb protein mes-3): WBPaper00005019
- mrg-1 (Mortality factor related protein 1): WBPaper00005292
- ncl-1 (B box-type domain-containing protein;B-box type zinc finger protein ncl-1;RING-type E3 ubiquitin transferase): WBPaper00003044
- nmgp-1 (Neuronal Membrane GlycoProtein): WBPaper00062210
- npr-9 (Galanin-like G-protein coupled receptor npr-9): WBPaper00031455
- oma-1 (CCCH-type zinc finger protein oma-1): WBPaper00005198
- oma-2 (CCCH-type zinc finger protein oma-2): WBPaper00005198
- par-1 (Serine/threonine-protein kinase par-1): WBPaper00005653
- par-4 (Serine/threonine-protein kinase par-4): WBPaper00003944
- pop-1 (Protein pop-1): WBPaper00002330
- rme-2 (EGF-like domain-containing protein): WBPaper00004778; WBPaper00006236
- rsp-3 (putative splicing factor, arginine/serine-rich 3): WBPaper00004476
- scc-1 (Sister chromatid cohesion protein 1): WBPaper00005937
- scc-3 (Cohesin subunit scc-3): WBPaper00006112
- sip-1 (Stress-induced protein 1): WBPaper00002615
- spe-6 (Serine/threonine-protein kinase spe-6): WBPaper00005276
- spk-1 (Serine/threonine-protein kinase spk-1): WBPaper00004476
- sqv-4 (UDP-glucose 6-dehydrogenase): WBPaper00005541
- srp-2 (Serpin domain-containing protein): WBPaper00006476
- syp-1 (uncharacterized protein): WBPaper00005462
- syx-4 (Putative syntaxin-4): WBPaper00003608
- tlk-1 (Protein kinase domain-containing protein;Serine/threonine-protein kinase tousled-like 1): WBPaper00006181
- tni-1 (Troponin I 1): WBPaper00006358
- tni-3 (Troponin I 3): WBPaper00006358
- top-1 (DNA topoisomerase 1): WBPaper00004689
- top-3A (DNA topoisomerase 3): WBPaper00004118
- unc-103 (Cyclic nucleotide-binding domain-containing protein;Potassium voltage-gated channel unc-103): WBPaper00005799

Genes expressed at this stage: WBPaper00000873 (6):
spp-14 npr-16 cal-5 apl-1 gyg-1 slcf-2

Genes expressed at this stage: WBPaper00005754 (4):
- far-1 (Fatty-acid and retinol-binding protein 1)
- far-3 (Fatty-acid and retinol-binding protein 1)
- far-5 (Fatty-acid and retinol-binding protein 1)
- far-6 (Fatty-acid and retinol-binding protein 1)

Further genes annotated to more specific terms (39):
- sups-1 (SUppressor of Pkc-3 (pkc-3) Sterility)
- exo-3 (DNA-(apurinic or apyrimidinic site) endonuclease;exodeoxyribonuclease III)
- sod-3 (Superoxide dismutase)
- rad-23 (UV excision repair protein RAD23)
- exc-7 (RRM domain-containing protein)
- hsp-17 (SHSP domain-containing protein)
- anc-1 (Calponin-homology (CH) domain-containing protein;KASH domain-containing protein;Nuclear anchorage protein 1)
- Y56A3A.16 (Rubicon Homology domain-containing protein)
- ZK1128.7 (SHSP domain-containing protein)
- set-18 (Histone-lysine N-methyltransferase set-18)
- hrde-2 (Protein hrde-2)
- cdc-25.3 (M-phase inducer phosphatase cdc-25.3)
- tbp-1 (TATA-box-binding protein)
- hsf-1 (Heat shock transcription factor hsf-1)
- ZC506.1 (alpha-1,2-Mannosidase)
- rib-1 (Exostosin-1 homolog)
- lin-14 (Protein lin-14)
- nhr-49 (NR LBD domain-containing protein;Nuclear hormone receptor family member nhr-49)
- rml-3 (dTDP-4-dehydrorhamnose 3,5-epimerase)
- cisd-1 (CDGSH iron-sulfur domain-containing protein 2 homologue;Iron-binding zinc finger CDGSH type domain-containing protein)
- apn-1 (Apurinic-apyrimidinic endonuclease)
- sygl-1 (Ecdysone-induced protein 74EF)
- cyb-1 (G2/mitotic-specific cyclin-B1)
- unc-104 (Kinesin-like protein unc-104)
- cyb-3 (G2/mitotic-specific cyclin-B3)
- mir-228 (ncRNA)
- calu-1 (EF-hand domain-containing protein;Reticulocalbin-3)
- nhr-85 (Nuclear hormone receptor family member nhr-85)
- aak-2 (5'-AMP-activated protein kinase catalytic subunit alpha-2)
- set-25 (Histone-lysine N-methyltransferase set-25)
- lst-1 (Lateral signaling target 1 protein)
- nhr-23 (Nuclear hormone receptor family member nhr-23)
- lin-4 (ncRNA)
- ulp-4 (Ubiquitin-like protease 4)
- hpx-2 (Heme peroxidase 2 light chain)
- amph-1 (Amphiphysin)
- cht-5 (Glycoside hydrolase family 19 catalytic domain-containing protein)
- fkh-8 (Forkhead box protein pes-1)
- mir-83 (ncRNA)
